Gene set: CORL23
Species: Homo sapiens
Database: Harmonizome dataset CCLE Cell Line Gene Mutation Profiles
Description: disease: carcinoma, large cell (Cell Line Ontology, CLO_0002585)
Set type: cell line
Association: gene-cell line associations by mutation of gene in cell line
Measurement: gene mutation by hybrid capture sequencing

Genes (85):
- ABCA3 (ATP binding cassette subfamily A member 3)
- ADAM28 (ADAM metallopeptidase domain 28)
- ADAMTS2 (ADAM metallopeptidase with thrombospondin type 1 motif 2)
- ADAMTS20 (ADAM metallopeptidase with thrombospondin type 1 motif 20)
- ADAMTSL3 (ADAMTS like 3)
- ADARB2 (adenosine deaminase RNA specific B2 (inactive))
- ADGRG4 (adhesion G protein-coupled receptor G4)
- ALK (ALK receptor tyrosine kinase)
- ALPK1 (alpha kinase 1)
- ALPK2 (alpha kinase 2)
- ARID1A (AT-rich interaction domain 1A)
- ATRX (ATRX chromatin remodeler)
- AURKB (aurora kinase B)
- BCR (BCR activator of RhoGEF and GTPase)
- CARD9 (caspase recruitment domain family member 9)
- CDK11B (cyclin dependent kinase 11B)
- CDK17 (cyclin dependent kinase 17)
- CDKN2A (cyclin dependent kinase inhibitor 2A)
- CEP43 (centrosomal protein 43)
- CFI (complement factor I)
- CHD1 (chromodomain helicase DNA binding protein 1)
- CNBP (CCHC-type zinc finger nucleic acid binding protein)
- CXCL9 (C-X-C motif chemokine ligand 9)
- DDB2 (damage specific DNA binding protein 2)
- DST (dystonin)
- ECM1 (extracellular matrix protein 1)
- EP300 (EP300 lysine acetyltransferase)
- EPHA6 (EPH receptor A6)
- ERCC6 (ERCC excision repair 6, chromatin remodeling factor)
- FASLG (Fas ligand)
- FASN (fatty acid synthase)
- FBLN5 (fibulin 5)
- FES (FES proto-oncogene, tyrosine kinase)
- FLI1 (Fli-1 proto-oncogene, ETS transcription factor)
- FMN2 (formin 2)
- GATA1 (GATA binding protein 1)
- GPC3 (glypican 3)
- GRIA3 (glutamate ionotropic receptor AMPA type subunit 3)
- GUCY2C (guanylate cyclase 2C)
- HAPLN1 (hyaluronan and proteoglycan link protein 1)
- HIF1A (hypoxia inducible factor 1 subunit alpha)
- HSP90B1 (heat shock protein 90 beta family member 1)
- ILK (integrin linked kinase)
- INSRR (insulin receptor related receptor)
- KAT6B (lysine acetyltransferase 6B)
- KMT2C (lysine methyltransferase 2C)
- KRAS (KRas proto-oncogene, GTPase)
- LMNB2 (lamin B2)
- LMTK1 (lemur tail kinase 1)
- LMTK2 (lemur tail kinase 2)
- MAML3 (mastermind like transcriptional coactivator 3)
- MAP2K5 (mitogen-activated protein kinase kinase 5)
- MAP3K14 (mitogen-activated protein kinase kinase kinase 14)
- MAP4K1 (mitogen-activated protein kinase kinase kinase kinase 1)
- MTMR11 (myotubularin related protein 11)
- MTOR (mechanistic target of rapamycin kinase)
- MTUS2 (microtubule associated scaffold protein 2)
- NAV3 (neuron navigator 3)
- NCAM1 (neural cell adhesion molecule 1)
- NFATC1 (nuclear factor of activated T cells 1)
- NR1H2 (nuclear receptor subfamily 1 group H member 2)
- NRK (Nik related kinase)
- NTRK3 (neurotrophic receptor tyrosine kinase 3)
- PCM1 (pericentriolar material 1)
- PDCD11 (programmed cell death 11)
- PHF3 (PHD finger protein 3)
- PRKD1 (protein kinase D1)
- PTPRD (protein tyrosine phosphatase receptor type D)
- RECQL4 (RecQ like helicase 4)
- ROS1 (ROS proto-oncogene 1, receptor tyrosine kinase)
- RPS6KA1 (ribosomal protein S6 kinase A1)
- SLC45A3 (solute carrier family 45 member 3)
- SMARCA4 (SWI/SNF related BAF chromatin remodeling complex subunit ATPase 4)
- TENM1 (teneurin transmembrane protein 1)
- TGFB2 (transforming growth factor beta 2)
- TIAM1 (TIAM Rac1 associated GEF 1)
- TLX1 (T cell leukemia homeobox 1)
- TNNI3K (TNNI3 interacting kinase)
- TRIM33 (tripartite motif containing 33)
- TRIO (trio Rho guanine nucleotide exchange factor)
- TSHR (thyroid stimulating hormone receptor)
- TTN (titin)
- VEGFC (vascular endothelial growth factor C)
- XPA (XPA, DNA damage recognition and repair factor)
- YES1 (YES proto-oncogene 1, Src family tyrosine kinase)
